Set: furan
Species: Homo sapiens
Database: Harmonizome dataset CTD Gene-Chemical Interactions
Description: A monocyclic heteroarene with a structure consisting of a 5-membered ring containing four carbons and one oxygen, with formula C4H4O. It is a toxic, flammable, low-boiling (31degreeC) colourless liquid. (Chemical Entities of Biological Interest Ontology, CHEBI_35559)
Link: http://ctdbase.org/detail.go?type=chem&acc=C039281
Set type: chemical
Association: gene-chemical associations by manual literature curation
Measurement: association by literature curation

Genes (984):
ZKSCAN1, SEPTIN9, ZRSR2P1, OSBPL11, TIMM8B, EIF5, ASIC3, SLC6A12, PPT1, PDE6A, KRT8, TCEAL1, DTX3L, APMAP, PMEPA1, PCDHA12, PRRC1, CSE1L, RASL11A, KRT28, CLDN11, LCN12, ZBTB24, KLF5, VEGFA,
POLD2, GSTT1, BANP, PGAP1, ASGR1, FCF1, BLOC1S1, COMMD10, FBP2, RNASE10, ZC3HAV1, PPP1R3B, HECTD2, ACADVL, HOXB4, ASL, HORMAD1, ARNT2, PRKAB1, CBLN3, SDC3, APOA2, CNTNAP1, TMEM179, LYPLA2,
ARHGDIG, MRPL46, RBM27, SEC13, HTR1F, MRPS34, BHMT2, ASB10, PSMD5, SEBOX, IGSF6, DOK1, FOXN1, TBX21, PHB2, WDR41, SPO11, TMEM150B, FBXO28, PCDHB3, KDM4D, TFPT, ANPEP, BMF, PRICKLE2,
RAB12, PCTP, STK16, ADGRG7, AKTIP, SNCG, H2AX, GPT, ATG3, TXNIP, INKA2, GOLPH3L, SLC28A1, ADIPOR1, NCOA2, ATF7IP, GTPBP10, CCNA1, DNAJB3P, COX11, OLA1, CLDN3, COLGALT1, CYP4X1, LPAR6,
WBP4, GC, ADTRP, WDR46, PHOX2A, FABP1, CD164, DTYMK, GAPDH, TXNRD2, CCT4, VARS1, PEX26, EMC8, TAT, HEXB, MTUS1, NHERF1, CSAD, BHMT, DPY19L3, GCK, PKP1, BCL6B, HSPB8,
SLC39A2, SLC25A29, ARL2, PDIA2, IPO4, SLC19A1, ELF3, RAB1B, H1-1, TRPV5, NME3, IL13RA1, NAT8, XBP1, CWC15, F5, TADA1, SPG7, STAP1, ERRFI1, RAB35, ACVR1, QTMAN, SLC7A2, OFD1,
SCRN1, APOF, MGRN1, BCL6, SLC25A47, LRCH1, MYL9, PDZK1, WASHC3, DAPL1, RLIM, DDX17, NAT14, USP10, CDH1, CRYGN, TERT, DEPDC7, NR1D1, SFTPA1, ST3GAL3, GPR19, KBTBD11, C4BPA, RPL7,
MTCH1, RNF34, NDUFA12, DDX39A, CSN2, ECHS1, ALAD, MPST, SLC52A3, FTCD, ORM1, GLTP, PRRT4, UBA52, SALL3, GSTA5, PLRG1, TXN2, STX5, SEC61B, RECQL5, ATF6, CERS1, SH3GLB2, LIMD2,
METAP2, PDE4B, MORN1, TMEM243, ZFX, ACADS, MRPL43, PCDHGA12, RIDA, NT5E, CAMK4, PLEK2, NMBR, CBLN2, LEFTY1, FBP1, GRHPR, ID3, HDAC1, ACADL, MST1, SARM1, UFD1, ABTB1, CDC42EP5,
SSC5D, MIEF1, THPO, TTC38, TMEM151A, FBXO5, EYA3, PCDHGA10, SLC22A6, POLR3H, MBL2, MAT1A, PACRG, PCDHGA9, MTRF1L, RCAN1, RPS21, ELAC1, POLDIP2, PACSIN2, PLBD2, TDRD5, TMEM141, ABHD1, STX1A,
MFSD8, CHCHD2, SLC25A33, PTP4A1, PIAS2, MRC1, VEGFB, EIF4A1, TM4SF4, GALT, ASB7, CCDC102A, ENOPH1, CNMD, SUSD4, NR4A1, SRRM1, DHX38, IGFBP6, ARID1B, COPZ2, SCRG1, SP5, PCDHGA11, NCAM2,
PNRC2, LINGO3, LNX2, ABCA1, AGMAT, MARCHF10, GOLPH3, PRDX1, ALOX5AP, DNAJC14, PKMYT1, NR3C1, HOXC5, QPRT, MRGPRX3, BZW1, CCDC87, VPS37C, PSMG1, MID1IP1, AKR7A2, BAIAP2L1, KCNH6, PAICS, SRPRA,
SLC39A4, CHMP5, LOXL3, TMEM25, IREB2, VIPR2, FUNDC2, ESPN, SIAH2, GABRE, DMXL1, DHTKD1, DEF8, GLRB, CYLD, MYBPHL, DDX50, SLC20A2, P3H4, ATP5MG, RABGAP1, DNAI4, ALDH1B1, COQ8A, USO1,
IBSP, EMC1, AGXT, ITGAD, CPQ, CXCL11, PIM1, DNASE2B, ABCD3, OTC, MFSD6, SNCAIP, GRIN2A, DMGDH, SERPINF2, EPHX1, TRAPPC6A, CNNM1, UNC45B, GPR17, ENO1, ZDHHC19, ALDH1A2, UBA1, RECQL4,
UGT1A5, RAB3GAP2, MRPL9, ARID1A, ASPDH, PAM, PHGDH, ENTPD8, COQ6, CHD7, ARHGEF18, ENY2, NCKAP1L, NDUFB4, JAK2, PPCS, SFTPB, MYO9A, CIPC, RNF125, FBXO7, LRRC27, EIF3B, GSTA3, ADH7,
PRDX4, GALNT5, POPDC1, ATP5F1B, GABRP, BSG, CLPX, CYP2E1, TOMM40L, PTPRZ1, C1QL3, DTNB, PCDHGA5, FHAD1, TMEM65, PPA2, TTR, PIK3IP1, PCDHGA3, COX7C, TPRA1, PM20D1, PLPP6, RPS27A, ACAA2,
ZBTB44, AGER, GIT2, F12, DDIT4L, TMEM214, MMRN2, SRP68, NRP1, NCOA4, CELF3, TMEM160, IMP4, EFNB3, HRG, ACO1, HOGA1, GPD1, REEP6, CBX7, ACD, SLC16A2, PDK4, HSPA5, TMEM114,
HOXA9, ATP2A2, FLNB, LGI4, AMPD1, LDHA, CTBP2, DAO, CDH5, PIGR, GAL, TP53, DNAJC18, RPP25, IL33, SELENOP, UCN, SARDH, ARG1, PSMA7, ALDH16A1, FNBP1L, LOC646862, CENPA, RABGGTA,
UBA7, HMGCR, IRAG1, PHKG1, GSTA2, KCNK2, MAT2B, LMLN, RIC8A, FAM217B, MAGT1, FGB, ENPP2, CLEC11A, CAPS2, ALDOB, CD300LF, HMGB4, HACL1, TPI1, SLC7A5, LAPTM5, VPREB3, CPA1, MDH1,
CCDC68, ADAMTS9, ALDH2, PPP1R3C, NOP16, HPGDS, HSD17B6, EGR2, STK40, HECW2, SNX8, HSPA8, SHANK1, RAPSN, CCN5, YIF1B, REEP3, NSA2, ANXA11, CNR1, ARRDC4, ITGB6, ARGLU1, RNF8, TWIST2,
RWDD3, PHC1, RGN, ACKR2, WIZ, MET, NTNG2, GRM1, SPAG11B, TAF13, AADAT, TAOK3, WDR4, FDXACB1, METAP1, HAP1, MGARP, SAA4, ZDHHC20, TLR2, MAP3K11, IL9, SHISA7, KRT83, TBC1D20,
RHOT2, A1CF, KCNIP4, PRDX3, CD47, PRSS27, YWHAQ, C1QBP, UPB1, CREM, MBLAC2, TUT1, HMGCS1, HOXC4, APOD, FGL1, MELK, BCO1, BHLHA15, PLAU, CCDC22, CLCA1, PRKN, WSB2, LASP1,
SF3A2, ADRB2, USP19, NNMT, STX16, ATP8B1, DIP2C, EEF1AKMT1, ACAT1, EPHX3, NPM1, KIF15, GTPBP8, CUL3, PYCR1, SERPINA1, TRAPPC2, TAB2, YKT6, PALS2, CHRNA5, HK3, MYOCD, OSBPL6, NPY5R,
SLC17A2, DEK, TOP1MT, TERC, KCNJ4, CLTB, SFTPD, HCRTR2, FMO3, SLC25A25, VMA12, CAMKMT, LLGL2, CNOT7, CACNB4, NSD1, CDC42EP1, FOXA3, BCKDHA, SNRNP48, TUBGCP3, CD247, IMPA1, NNAT, GJA1,
NR1H4, JPT2, TMPRSS9, SCN3A, SOSTDC1, PMAIP1, IFT57, CLDN6, CH25H, TMEM86B, GSAP, GAD1, TPST1, KRT75, TYMP, PSMD14, TENT2, MAP4K4, ABAT, CRP, HEMK1, SLC2A2, FN1, F8, RER1,
MRPS18A, SLC3A1, ACOT4, HIF1A, DAPK3, ATP1B1, AKR7A3, PREPL, TMPRSS6, CYP46A1, MRM1, ACTR6, PSMB11, UBALD1, SLC60A1, TBC1D25, TSC1, PLCD4, NFIA, NDRG2, PDGFC, DHCR24, BCL2L1, TEK, RNF38,
SRPRB, SPP2, RSRC1, HPCA, FGF11, ARMCX1, RAB20, MTTP, TRERF1, NUP62, AZI2, TPRKB, PWWP3B, FGA, ETV4, CIART, MANEA, HNF4A, TXNDC9, COG6, PGAP4, FADS6, GDAP2, CRLS1, ETFA,
POLG, ASB4, F7, CIAO3, FASTK, TAF9B, RPA1, GDF15, PPA1, MAP3K12, ATOX1, NRP2, CHST12, TXNL4B, SLC28A3, TRIM52, AHRR, IFRD2, PAN2, APOM, CRTAC1, LIPC, PCDHA13, ENTPD6, AGFG2,
HSPB9, RALY, CDK4, UXT, BACE2, TULP2, PKLR, SAMD4A, CYTH3, IL3RA, GPATCH11, EPSTI1, AMBP, ST6GAL1, PTMS, DISC1, SUOX, ASS1, EVA1B, MED1, GPLD1, PREP, NKAP, ALG14, ECE2,
RPF2, LIFR, GPBP1L1, ZIC3, THAP3, ACRBP, CAVIN4, RHOBTB1, AQP8, CELSR3, BTD, TMCO4, PPP1R3D, KLK7, SLC27A6, SNRPN, VANGL2, XKR8, DAPP1, AP3M1, SLC22A8, ESRRG, ADAM23, MAGIX, H3-4,
CRISP2, MAP3K1, SLC17A7, AP1S2, ACTC1, RABL6, PSMB5, MED19, UNK, RPS6KL1, MPRIP, SLC26A1, NQO1, RAB32, CNPY2, GRB14, CPN2, DYNLL2, DCAKD, ARAF, HNRNPH1, CACNA1F, EFNB1, SNURF, ATF5,
TOMM22, PCDHA10, S1PR2, CPEB4, ELOVL1, DIO1, MRFAP1, NAAA, PLEKHF1, UCN2, BAG6, GTF2I, PLEKHH3, FAH, CHIT1, RAD51C, LYPD4, NDUFV2, COMMD1, PTGFR, GINS2, DDR1, ACSL1, CSNK1D, FLOT2,
GDPD5, SLC39A7, MAPK15, COX7B, PPARD, CRB2, CHRNA6, CDKL1, LINGO1, GCH1, CASP6, TNFRSF12A, ZBTB38, DRD1, RGR, ARMCX3, MAN2C1, PIGV, CHST8, KAT2A, BBS5, RPLP2, PLEKHF2, PCDHGB7, KIN,
MMP14, TXNL1, ZC3H6, USP32, MTHFS, CDC42SE1, OPN4, MIIP, EHF, RHEBL1, FAHD2A, TSSK4, IDH3A, STAT2, PLCD3, NLE1, OLFML2B, CAT, PCDHA5, MYOZ1, UQCRC1, ZFYVE26, LHB, APOC2, SYT2,
ZNF641, KCNS1, ACOX1, PTPRO, ASB5, VDAC1, ZDHHC9, MIGA2, IL33R, GINS3, EBP, KBTBD2, LRRC52, PCDHA9, AGFG1, CHGA, GLA, BUD13, TPD52, PROZ, PGK1, CILP2, PDIA3, ANK3, EDF1,
HSD17B2, HDAC2, MLC1, GIPC3, SPRTN, MGST1, SLC68A1, IFT70B, EPX, MIER1, PPP1R27, CDC42BPG, PGM3, GRAP2, NUCB1, MYCN, CLDN14, SYCP2, TMEM26, ENTPD4, GPR39, NAA60, ACOT12, DPT, NUDC,
GNG7, TPMT, RARA, ABCC12, FXR1, SLC38A3, JUN, KRT82, FGG, IQUB, BRD3, LARGE1, LPCAT3, ACSM3, UNC13C, GJA3, P2RY12, DMAP1, TRIM39, APOA5, STAT5B, BPIFA2, P4HB, TXK, KCNE3,
PPP3R2, LEPR, FAM120B, TMEM154, USP51, PCGF6, HPD, CREB1, RAMAC, IFT88, RPL31, GDF6, OAZ3, CEACAM3, CDKN3, NUDT3, CUEDC2, RPS6KC1, LAMP1, RNF19A, THYN1, F10, ADCY6, SLC27A2, NR1I3,
AUH, SLC25A27, ALB, UGT1A1, KRT73, PRKCB, KDM1B, TNFRSF4, PTPA, SIRAL1, CRYGB, DRC9, HNRNPH2, EEPD1, ANO4, NCK2, SPA17, FBLL1, ECHDC1, TNF, SSTR2, MKI67, OTOP3, METTL25B, IVD,
CIT, SNTN, SRPK1, IFT20, SRP19, ADGRL2, HERPUD1, GALNT2, RANGRF
